Organism: Homo sapiens
Source: miEAA, miRWalk GO mature

microRNAs (30):
- hsa-let-7d
- hsa-miR-1-3p
- hsa-miR-10a-5p
- hsa-miR-10b-5p
- hsa-miR-124-3p
- hsa-miR-1256
- hsa-miR-125b-5p
- hsa-miR-155-5p
- hsa-miR-16-5p
- hsa-miR-17-3p
- hsa-miR-17-5p
- hsa-miR-193b-3p
- hsa-miR-197-3p
- hsa-miR-19a-3p
- hsa-miR-21-5p
- hsa-miR-221-3p
- hsa-miR-222-3p
- hsa-miR-26b-5p
- hsa-miR-30c-5p
- hsa-miR-31-5p
- hsa-miR-320a-3p
- hsa-miR-335-5p
- hsa-miR-34a-5p
- hsa-miR-377-3p
- hsa-miR-378a-3p
- hsa-miR-425-5p
- hsa-miR-504-5p
- hsa-miR-96-5p
- hsa-miR-98-5p
- hsa-miR-99a-5p

microRNA set: GO0001975 response to amphetamine
